PMC9388621-41598 2022 17111 MOESM4 ESM.xlsx-UP Uniqueforacute M1-symbol
Homo sapiens, Enrichr library Rummagene signatures

Study: PMC9388621
Set type: gene sets mined from supplementary tables of open-access papers
Resource: https://rummagene.com/

Labelled up (293):
MME VPREB3 PRSS35 SELL NIP7 PSRC1 CTSL TAX1BP3 VEGFA ZC3H12A TPD52 ISG20L2 DBNL LRRC59 CCNYL1 KIF22 TOP2A INHBA SLC4A7 RNF126 TLR2 LOXL2 ZNRD2 PDE4B NGF
ELF4 LPAR3 SLC26A6 CTSV E2F8 UHRF1 CHORDC1 ZYG11B SERTM1 DNAJB11 SLA CDCA8 ARAF TRAF3 MMP19 ESCO2 FCN1 SAP30 SLC35D2 AGPS ZNF185 SELE LRRC45 FHL2 ALYREF
HAS3 ESPL1 URB2 IL33 COL4A1 SMN2 RPP21 FKBP11 BIRC5 SNX10 NSD2 SACK1A KLHL11 PTPRR PNO1 IGFBP4 CALCRL PPIL1 HCK BZW1 ORC1 IREB2 B3GLCT CYTIP SRPX
IDH3A TMED7-TICAM2 FARSA ABCE1 NCAPG MTRF1 ARHGEF39 NAA50 NDC80 PYM1 ANO1 AGL HSPBP1 NPM1 MCM10 DNAAF11 TMEM158 SMN1 PLEK DSEL NOP10 LMNB1 IQGAP3 STRA6 MIS18A
ERCC6L TMEM190 SAPCD2 AGPAT1 CXCL5 CORO2A TMEM126A TWF2 CSF3R ADAMTS4 CDKN3 DUSP2 ME3 PINX1 IGSF3 S100A5 PPIL3 SERPINE1 CD320 SEC23A FXYD5 MED28 MTREX PYGL CKAP2
GPR68 DESI2 STK10 SSRP1 KIF15 ABCF2-H2BK1 CASP4 ABCF2 RPS6KA1 CCR1 LPCAT1 NOLC1 SNAI1 PKMYT1 RUVBL1 TCP1 UBE2C RNF38 RAB20 ALPL ASF1B NUTF2 ODC1 RUBCNL HSPD1
CELF1 LYN LAGE3 NREP PTAFR CTPS1 SEPHS1 EXTL3 PDPN NR4A3 TROAP LEO1 H2AC4 SLC41A1 RAP1B CCT5 KNL1 RAN DAPK1 SIX2 TPM3 THBS2 CKS2 APRT TTK
IRF4 RAP1BL SHISA5 STK39 GINS2 RTCB SPC25 DGAT1 SLC35E3 DDX3X ASPM NOP56 ACSL6 FBL NPM3 SLC19A1 GPX7 MCM2 RHOC YKT6 LGALS1 VASP COMP FCGR3B MT-ND6
DTL HJURP ADAM8 TGM2 BUB1B LMNB2 FCGR3A CCNYL2 SLC6A6 TMED7 TPGS2 MCMBP FLT4 PPM1G LIMS1 ZNF296 MIB1 PDIA4 CD69 TSPAN17 MKI67 IL6 H2AC8 MMP1 PA2G4
HYAL1 BUB1 GYS1 CRELD2 EPSTI1 SOD2 TFPI2 TSPAN11 TNF HSPE1 FERMT1 TMEM100 LDHA TACC3 UTP4 NTMT1 CD40 JMJD6 ISYNA1 CCNYL3 KIF2C FCN2 PILRB SGO1 COL8A1
ABO DCTPP1 SHCBP1 CD68 UGDH CD14 PCSK5 CSF3 CCL8 CBX2 CXCL6 PPP1R18 POGLUT2 MIX23 CYRIB NR4A1 CDC20 PRMT3 CHEK2 DUSP18 NCAPH GRP TFPI PYCR1 CCL2
CASP3 CASP5 FADS3 NUSAP1 TMSB4X TPX2 ENY2 NACC2 MELK RAD51 SLC17A9 FPGS MEX3D FADS2 TUBA1B BASP1 SHMT2 FADS1
